GO term: intracellular iron ion homeostasis
Species: Pseudomonas aeruginosa PAO1
Database: Gene Ontology annotations
Description: A homeostatic process involved in the maintenance of a steady state level of iron ions within a cell.
Identifier: GO:0006879
Synonyms: cellular iron ion homeostasis
Parent terms: is a intracellular monoatomic cation homeostasis; is a inorganic ion homeostasis
Child terms with annotated genes: cellular response to iron ion starvation (2); iron import into cell (38)
Aspect: biological process
Evidence codes: IBA biological aspect of ancestor; IEA electronic annotation

Genes annotated directly (3):
- bfrA (bacterioferritin): involved in, IEA
- bfrB (bacterioferritin): involved in, IEA
- PA4880 (bacterioferritin): involved in, IEA

Genes annotated directly: involved in, IBA (4):
- iscU (scaffold protein)
- PA0809 (divalent metal cation transporter MntH)
- PA4515 (hydroxylase)
- pvdA (L-ornithine N5-oxygenase)

Further genes annotated to more specific terms (39):
- fecA (Fe(III) dicitrate transporter FecA)
- femA (ferric-mycobactin receptor FemA)
- femI (ECF sigma factor FemI)
- fepB (iron-enterobactin transporter periplasmic binding protein)
- fepC (ferric enterobactin transporter FepC)
- fepD (ferric enterobactin transporter FepD)
- fepG (ferric enterobactin transporter FepG)
- fiuA (ferrichrome receptor FiuA)
- foxA (ferrioxamine receptor FoxA)
- fptA (Fe(III)-pyochelin outer membrane receptor)
- fpvA (ferripyoverdine receptor)
- fpvB (second ferric pyoverdine receptor FpvB)
- fumC2 (fumarate hydratase)
- hasR (heme uptake outer membrane receptor HasR)
- oprC (copper transport outer membrane porin OprC)
- PA0151 (TonB-dependent receptor)
- PA0434 (hypothetical protein)
- PA0781 (hypothetical protein)
- PA1302 (heme utilization protein)
- PA1322 (TonB-dependent receptor)
- PA1365 (siderophore receptor)
- PA1613 (hypothetical protein)
- PA1922 (TonB-dependent receptor)
- PA2033 (hypothetical protein)
- PA2289 (hypothetical protein)
- PA2911 (TonB-dependent receptor)
- PA2914 (ABC transporter permease)
- PA3268 (TonB-dependent receptor)
- PA4156 (TonB-dependent receptor)
- PA4358 (ferrous iron transporter B)
- PA4514 (iron transport outer membrane receptor)
- PA4675 (TonB-dependent receptor)
- PA4707 (ABC transporter permease)
- PA4837 (hypothetical protein)
- PA4897 (hypothetical protein)
- pfeA (ferric enterobactin receptor)
- phuR (heme/hemoglobin uptake outer membrane receptor PhuR)
- pirA (outer membrane receptor FepA)
- tonB
